# regulation of DNA-templated transcription

Organism: Caenorhabditis elegans
Source: Gene Ontology annotations
Aspect: biological process
Further genes annotated only to more specific terms: 410
Evidence codes: IBA biological aspect of ancestor; IDA direct assay; IEA electronic annotation; IGI genetic interaction; IMP mutant phenotype; ISS sequence or structural similarity; NAS non-traceable author statement; TAS traceable author statement

Any process that modulates the frequency, rate or extent of cellular DNA-templated transcription.

Genes annotated directly (58):
- ceh-37 (Homeobox domain-containing protein;Homeobox protein ceh-37): involved in, IMP PMID:14536063; IEA
- lin-9 (Protein lin-9): involved in, NAS PMID:11463372
- nhr-28 (Nuclear hormone receptor family member nhr-28): involved in, NAS PMID:15983867; IEA
- lin-53 (putative histone-binding protein lin-53): involved in, NAS PMID:11463372; IBA
- lin-54 (CRC domain-containing protein;Protein lin-54): involved in, NAS PMID:11463372; IBA
- unc-4 (Homeobox protein unc-4): involved in, IMP PMID:7904971; IEA; ISS PMID:1347150
- his-12 (Histone H2A): involved in, NAS PMID:2544730
- egl-46 (Transcription factor egl-46): involved in, IMP (has input gcy-9; part of detection of carbon dioxide; occurs in BAG; has input gcy-31; occurs in BAG) PMID:25395666; IGI with mec-3 (occurs in PVD; has input ser-2) PMID:29031632
- lin-35 (Retinoblastoma-like protein homolog lin-35): involved in, IMP PMID:11463372; NAS PMID:11463372; NAS PMID:17881492
- nhr-62 (NR LBD domain-containing protein;Nuclear hormone receptor family member nhr-62): involved in, IMP PMID:23935515; IEA; IBA
- egl-13 (HMG box domain-containing protein;Transcription factor egl-13): involved in, IGI with ets-5 (has input gcy-31; occurs in BAG; has input gcy-33; occurs in BAG) PMID:25395666
- his-19 (Histone H2A): involved in, NAS PMID:2544730
- lin-59 (putative histone-lysine N-methyltransferase lin-59): involved in, IBA; IEA
- cbp-1 (Protein cbp-1): involved in, TAS PMID:9531533; IEA
- ttx-3 (LIM/homeobox protein ttx-3): involved in, IEA; ISS PMID:9292724
- his-30 (Histone H2A): involved in, NAS PMID:2544730
- tbx-8 (T-box transcription factor tbx-8): involved in, NAS PMID:15066124; IEA
- efl-2 (Transcription factor efl-2): involved in, NAS PMID:17881492; IEA
- tbx-9 (T-box transcription factor tbx-9): involved in, NAS PMID:15066124; IEA
- eor-1 (C2H2-type domain-containing protein;Zinc finger protein): involved in, IMP (has input skr-5) PMID:21673654; IBA
- his-16 (Histone H2A): involved in, NAS PMID:2544730
- lsy-27 (Zinc finger protein lsy-27): involved in, IMP (occurs in ASE; has input gcy-5; occurs in ASE; has input lim-6) PMID:21555395
- his-47 (Histone H2A): involved in, NAS PMID:2544730
- eya-1 (Protein phosphatase eya-1): involved in, IMP (has input egl-1) PMID:20713707
- ceh-32 (Homeobox protein ceh-32): involved in, TAS PMID:11476572; IEA
- lin-37 (uncharacterized protein): involved in, NAS PMID:11463372
- ceh-6 (Homeobox protein ceh-6): involved in, TAS PMID:11171402; IEA
- cep-1 (Transcription factor cep-1): involved in, IDA PMID:11696333; IEA
- lim-6 (LIM/homeobox protein lim-6): involved in, IMP (occurs in ASE; has input gcy-5; occurs in ASE; has input gcy-7) PMID:21555395; IEA
- his-7 (Histone H2A): involved in, NAS PMID:2544730
- his-57 (Histone H2A): involved in, NAS PMID:2544730
- rbr-2 (Lysine-specific demethylase rbr-2): involved in, IBA; ISS PMID:17320161
- his-68 (Histone H2A): involved in, NAS PMID:2544730
- lim-4 (LIM/homeobox protein lim-4): involved in, IDA PMID:10421632
- lin-48 (Transcription factor ovo-like homolog lin-48): involved in, TAS PMID:11532910; IEA
- ham-2 (Zinc finger protein ham-2): involved in, ISS PMID:17322398
- let-23 (Receptor tyrosine-protein kinase let-23;receptor protein-tyrosine kinase): involved in, IMP (has input skr-5) PMID:21673654
- athp-2 (Bromodomain adjacent to zinc finger domain protein 1A): involved in, ISS; IBA
- daf-16 (Forkhead box protein O): involved in, IDA PMID:17096597; IDA PMID:17894411; IEA
- his-53 (Histone H2A): involved in, NAS PMID:2544730
- ceh-34 (Homeobox protein ceh-34): involved in, IMP (has input egl-1) PMID:20713707; IEA
- his-51 (Histone H2A): involved in, NAS PMID:2544730
- dpl-1 (Transcription factor dpl-1): involved in, IMP PMID:11463372; NAS PMID:11463372; NAS PMID:17881492; IEA
- his-33 (Histone H2A): involved in, NAS PMID:2544730
- his-65 (Histone H2A): involved in, NAS PMID:2544730
- his-21 (Histone H2A): involved in, NAS PMID:2544730
- lin-52 (Protein lin-52): involved in, NAS PMID:11463372; IEA
- mec-3 (Mechanosensory protein 3): involved in, IMP (occurs in PVD; has input egl-46) PMID:29031632; IEA
- his-3 (Histone H2A): involved in, NAS PMID:2544730
- efl-1 (E2F/DP family winged-helix DNA-binding domain-containing protein): involved in, IMP PMID:11463372; NAS PMID:11463372; IEA
- arid-1 (AT-rich interactive domain-containing protein arid-1): involved in, ISS
- egl-43 (Zinc finger protein egl-43): involved in, TAS PMID:8224840
- vab-3 (Paired box protein 6 homolog): involved in, IEA; ISS PMID:7659160
- egl-44 (TEA domain-containing protein;Transcription enhancer factor-like protein egl-44): involved in, IGI with egl-46 PMID:11274062; IGI with mec-3 (occurs in PVD; has input ser-2) PMID:29031632; IEA
- his-43 (Histone H2A): involved in, NAS PMID:2544730
- ceh-33 (Homeobox protein ceh-33): involved in, TAS PMID:11476572; IEA
- his-61 (Histone H2A): involved in, NAS PMID:2544730
- dsc-1 (Homeobox protein dsc-1): involved in, IDA PMID:16236771; IEA

Genes annotated directly: involved in, IEA (526):
nhr-156, myrf-2, nhr-170, zip-8, nhr-108, pes-1, hlh-34, zip-2, Y17G9B.8, efl-3, K04F10.1, fkh-2, nhr-147, F19F10.1, nhr-291, fkh-7, lsd-1, nhr-57, nhr-118, nhr-276, nhr-85, nhr-286, nhr-208, jun-1, ZK1127.3,
nhr-136, madf-2, madf-3, hif-1, daf-14, nhr-253, nhr-91, zip-3, nhr-180, madf-9, nhr-42, nhr-182, unc-42, nhr-18, nhr-121, tbx-11, nhr-212, nhr-232, nhr-196, nhr-274, nhr-167, madf-1, nfya-2, nhr-229, nhr-40,
tbx-32, lin-11, nhr-177, fkh-8, nhr-41, nhr-181, end-1, let-381, nhr-87, nhr-261, nhr-207, fubl-2, cebp-1, nhr-109, elt-4, F28F8.7, gtf-2H3, nhr-95, npax-3, cog-1, hizr-1, ntl-2.2, nhr-79, nhr-134, mbf-1,
mdt-31, nhr-159, nhr-247, nhr-211, madf-10, nhr-226, ceh-10, tbx-40, mxl-1, nhr-189, nhr-3, dmd-9, tbx-7, unc-39, nhr-238, spt-4, nhr-223, nhr-93, nhr-173, fubl-3, nhr-222, sma-2, nhr-13, sepa-1, nhr-126,
fkh-10, nhr-39, attf-6, dmd-5, nhr-137, nhr-54, nhr-32, ceh-2, ceh-63, nhr-157, nhr-209, nhr-133, nhr-281, nhr-132, nhr-60, nhr-44, nhr-262, nhr-104, nhr-231, unc-55, C29F9.6, ceh-22, npax-4, sta-2, nhr-254,
fubl-1, T22B7.4, C29F9.5, nhr-130, gfl-1, rcor-1, svh-5, crh-1, nhr-67, madf-5, ceh-13, fkh-9, nhr-264, nhr-125, atf-7, bro-1, nhr-59, lin-31, dmd-8, T12G3.2, egl-38, ets-7, vab-7, nhr-56, nhr-1,
nhr-178, unc-62, nhr-47, ceh-18, odr-7, pax-2, atfs-1, nhr-185, nhr-2, nhr-112, end-3, nhr-233, nhr-210, med-2, nhr-12, eelo-1, nhr-9, crh-2, nhr-20, nhr-25, dmd-6, nhr-140, dmd-4, nfi-1, nhr-66,
nhr-55, nhr-190, nhr-17, mls-1, nhr-258, nhr-268, pal-1, nhr-285, zfh-2, nhr-115, pax-3, aptf-1, tbx-31, nhr-11, nhr-275, egl-5, nhr-175, lsy-12, nhr-225, myrf-1, nhr-218, T27A8.2, nhr-131, F22F1.3, nhr-154,
nhr-14, ceh-12, nhr-94, nhr-88, nhr-148, swsn-4, ceh-54, ceh-40, sea-1, nhr-5, gtf-2E1, nhr-103, ceh-60, nhr-127, ceh-5, nhr-19, nfya-1, nhr-72, ceh-20, nhr-58, mab-23, nhr-197, nhr-142, cec-7, aha-1,
nhr-8, ceh-16, nhr-271, nhr-84, nhr-64, Y105E8B.7, zip-7, nhr-99, nhr-141, fust-1, lin-1, nhr-165, nhr-234, gtf-2E2, dmd-10, nhr-70, zip-4, nhr-7, ceh-30, T13F2.2, nhr-97, elf-1, atf-6, nhr-176, nhr-68,
aptf-4, tbx-30, nhr-27, nhr-187, aptf-3, eyg-1, nhr-245, nhr-128, K04C1.3, nhr-45, nhr-96, nhr-158, egl-18, ztf-11, nhr-113, ceh-17, ceh-62, fkh-6, tab-1, ets-8, T07F8.4, rnt-1, nhr-163, mdt-15, nhr-183,
nhr-123, nhr-114, nhr-139, skn-1, mys-1, tbx-43, nhr-228, spr-5, nhr-36, nhr-198, nhr-255, zip-6, nhr-290, nhr-52, nhr-195, nhr-153, flap-1, nhr-202, nhr-204, nhr-111, nhr-129, nhr-171, nhr-15, znf-706, ceh-31,
ceh-19, pcaf-1, nhr-193, nhr-100, nhr-124, nob-1, nhr-248, tbx-41, nhr-38, daf-3, nhr-43, nhr-122, ntl-2.1, tag-68, nhr-30, sma-4, nhr-270, ets-5, Y53C10A.15, zip-11, nhr-76, npax-2, nhr-152, nhr-168, zip-9,
nhr-217, nhr-110, sknr-1, daf-12, ceh-8, sor-3, nhr-80, nhr-277, nhr-206, nhr-63, nhr-98, nhr-256, unc-86, hira-1, madf-4, nhr-69, swsn-1, aptf-2, ceh-24, tbx-33, C34E11.2, mrg-1, nhr-230, E01B7.2, irx-1,
K04C2.2, tbx-42, tbx-39, madf-11, ets-9, nhr-71, nhr-205, maf-1, mys-4, ast-1, sta-1, php-3, ceh-7, nhr-16, daf-8, nhr-174, nhr-81, atf-8, elt-3, mab-9, elt-1, unc-37, ceh-43, nhr-10, nhr-199,
tbx-38, nhr-106, mys-2, nhr-120, nhr-161, nhr-135, nhr-37, nhr-267, unc-130, nhr-243, ntl-3, nhr-77, dmd-7, ceh-28, nhr-237, madf-6, nhr-89, nhr-146, tbx-36, mab-3, nhr-265, nhr-251, C34B4.2, ttx-1, nhr-184,
tbx-35, unc-3, lin-61, lin-40, nhr-236, ceh-1, nhr-169, nhr-51, Y105C5A.1, ets-4, nhr-102, nhr-269, lag-1, ces-2, nfyb-1, nhr-65, fubl-4, ceh-27, nhr-283, nhr-216, nhr-239, hlh-1, nhr-50, K10B3.1, mab-5,
hsf-1, tbx-34, nhr-214, unc-30, pha-2, grld-1, ceh-9, ceh-14, pros-1, nhr-116, xbp-1, nhr-192, nhr-172, elt-6, nhr-241, nhr-179, nhr-53, nhr-90, ceh-44, sin-3, nhr-48, pax-1, nhr-49, nhr-150, nhr-149,
ctr-9, lin-39, dmd-3, spr-1, nhr-101, nhr-257, let-607, nhr-155, nhr-219, npax-1, nhr-35, atf-4, nhr-26, nhr-73, lim-7, nfki-1, C06A6.2, C52B9.19, nhr-74, nhr-145, nhr-164, alr-1, med-1, sma-3, zip-5,
nhr-143, nhr-186, daf-19, nhr-273, nhr-82, sex-1, tbx-2, nhr-31, nhr-203, swsn-7, pha-4, nhr-86, ceh-45, nhr-78, nhr-188, nhr-166, let-526, ceh-23, nhr-260, fkh-3, nhr-92, mbtr-1, ahr-1, nhr-201, nhr-221,
cbp-2, madf-8, elt-7, tbx-37, zag-1, nhr-272, nhr-252, nhr-227, nhr-162, vab-15, nhr-242, F10E7.11, cebp-2, nhr-23, fos-1, egl-27, cdc-5L, nhr-22, dpr-1, nhr-213, mls-2, fkh-4, nhr-6, nhr-119, fax-1,
elt-2

Genes annotated directly: involved in, IEA; IBA (11):
- atf-2 (Transcription factor atf-2)
- ccar-1 (DBC1/CARP1 catalytically inactive NUDIX hydrolase domain-containing protein;SAP domain-containing ribonucleoprotein)
- fkh-5 (Putative forkhead-related transcription factor fkh-5)
- let-765 (Protein strawberry notch homolog)
- mab-10 (NAB transcription cofactor mab-10)
- nhr-138 (Nuclear Hormone Receptor family)
- nhr-21 (NR LBD domain-containing protein)
- nhr-34 (Nuclear hormone receptor family member nhr-34)
- nhr-4 (Nuclear hormone receptor family member nhr-4)
- nhr-46 (Nuclear Hormone Receptor family)
- nhr-61 (Nuclear hormone receptor family member nhr-61;Nuclear receptor)

Genes annotated directly: involved in, IBA (36):
- C06E1.9 (ASCC2 family CUE domain-containing protein)
- sup-37 (C2H2-type domain-containing protein)
- F57G12.2 (C2H2-type domain-containing protein;Spt4 domain-containing protein)
- F13C5.2 (Bromo domain-containing protein)
- feh-1 (Amyloid beta A4 precursor protein-binding family B member 2-like;Protein Fe65 homolog)
- R09A8.2 (Dentin sialophosphoprotein-like)
- prmt-7 (Protein arginine N-methyltransferase 7)
- set-12 (SET domain-containing protein)
- R09A8.1 (Protein kinase domain-containing protein;TPX2 domain-containing protein)
- hmg-12 (High mobility group protein hmg-12)
- lin-13 (Zinc finger protein lin-13)
- prmt-5 (Protein arginine N-methyltransferase 5)
- tag-294 (RanBP2-type domain-containing protein)
- Y47D7A.3 (NR LBD domain-containing protein)
- ascc-1 (K Homology domain-containing protein)
- rba-1 (putative histone-binding protein rba-1)
- mes-4 (Histone-lysine N-methyltransferase mes-4)
- row-1 (C2H2-type domain-containing protein)
- nono-1 (NOPS domain-containing protein;RRM domain-containing protein)
- Y17G7B.17 (Myeloid leukemia factor)
- Y67D8B.2 (NR LBD domain-containing protein)
- phf-10 (PHD finger protein 10;PHD-type domain-containing protein)
- K05C4.5 (WD_REPEATS_REGION domain-containing protein)
- gon-4 (GON-4-like protein)
- prmt-1 (Protein arginine N-methyltransferase 1)
- rskn-2 (Putative ribosomal protein S6 kinase alpha-2;Ribosomal protein S6 kinase)
- hcf-1 (Host cell factor homolog hcf-1)
- vhl-1 (von Hippel-Lindau tumor suppressor homolog)
- bet-1 (Bromodomain-containing protein bet-1)
- spr-3 (Suppressor of presenilin protein 3)
- mep-1 (MOG interacting and ectopic P-granules protein 1)
- trr-1 (Transcription-associated protein 1)
- met-1 (Histone-lysine N-methyltransferase)
- dpff-1 (Zinc finger protein dpff-1)
- prmt-9 (PRotein arginine MethylTransferase)
- bet-2 (Bromo domain-containing protein)

Complexes and other annotated entities (5):
- myrf-1-myrf-2 complex: involved in, IEA
- RB1-E2F1-TFDP1 transcription repressor complex: involved in, IMP PMID:11463372
- DRM complex: involved in, NAS PMID:11463372
- RB1-E2F2-TFDP1 transcription repressor complex: involved in, NAS PMID:17881492
- E2F1-DP1 transcription factor complex: involved in, IMP PMID:11463372

Identifier: GO:0006355
Synonyms: regulation of cellular transcription, DNA-dependent; regulation of transcription, DNA-dependent; regulation of transcription, DNA-templated
Parent terms: is a regulation of gene expression; is a regulation of RNA biosynthetic process
Regulates: regulates DNA-templated transcription
Child terms with annotated genes: regulation of transcription by RNA polymerase I (8); regulation of transcription by RNA polymerase II (704); regulation of transcription by RNA polymerase III (3); regulation of DNA-templated transcription elongation (22); negative regulation of DNA-templated transcription (178); positive regulation of DNA-templated transcription (345); regulation of transcription by glucose (1); regulation of piRNA transcription (2); regulation of miRNA transcription (4); regulation of mitochondrial transcription (3); regulation of DNA-templated transcription initiation (4)
